nuclear vitamin D receptor binding (GO:0042809)
Homo sapiens, miEAA, GO Annotations indirect mature

microRNAs (379):
hsa-let-7b-5p hsa-let-7c-5p hsa-miR-100-5p hsa-miR-103a-3p hsa-miR-106a-5p hsa-miR-106b-5p hsa-miR-10a-5p hsa-miR-1185-5p hsa-miR-1208 hsa-miR-1226-5p hsa-miR-122b-5p hsa-miR-1245a hsa-miR-1246 hsa-miR-1247-3p hsa-miR-1253 hsa-miR-125a-5p hsa-miR-125b-5p hsa-miR-1261 hsa-miR-1266-5p hsa-miR-1273h-5p hsa-miR-128-3p hsa-miR-1285-3p hsa-miR-1287-5p hsa-miR-1303 hsa-miR-1304-3p
hsa-miR-1324 hsa-miR-137-3p hsa-miR-140-5p hsa-miR-141-3p hsa-miR-141-5p hsa-miR-142-5p hsa-miR-149-3p hsa-miR-150-5p hsa-miR-151a-3p hsa-miR-153-5p hsa-miR-15a-5p hsa-miR-15b-5p hsa-miR-16-5p hsa-miR-17-5p hsa-miR-181b-5p hsa-miR-1827 hsa-miR-185-5p hsa-miR-186-3p hsa-miR-186-5p hsa-miR-18a-3p hsa-miR-190a-5p hsa-miR-190b-5p hsa-miR-1910-3p hsa-miR-1915-5p hsa-miR-195-5p
hsa-miR-196a-5p hsa-miR-197-3p hsa-miR-1976 hsa-miR-200a-3p hsa-miR-203a-3p hsa-miR-203a-5p hsa-miR-203b-5p hsa-miR-205-5p hsa-miR-208a-3p hsa-miR-20a-5p hsa-miR-20b-3p hsa-miR-20b-5p hsa-miR-2114-5p hsa-miR-214-5p hsa-miR-216b-3p hsa-miR-224-5p hsa-miR-23b-3p hsa-miR-24-3p hsa-miR-2467-3p hsa-miR-25-5p hsa-miR-2681-5p hsa-miR-27a-3p hsa-miR-27b-3p hsa-miR-27b-5p hsa-miR-2861
hsa-miR-302a-3p hsa-miR-302b-3p hsa-miR-302c-3p hsa-miR-302d-3p hsa-miR-302e hsa-miR-3064-3p hsa-miR-30b-3p hsa-miR-30c-1-3p hsa-miR-30c-2-3p hsa-miR-30c-5p hsa-miR-31-5p hsa-miR-3126-5p hsa-miR-3133 hsa-miR-3135a hsa-miR-3135b hsa-miR-3148 hsa-miR-3153 hsa-miR-3160-3p hsa-miR-3163 hsa-miR-3170 hsa-miR-3180-5p hsa-miR-3187-5p hsa-miR-320a-3p hsa-miR-324-3p hsa-miR-326
hsa-miR-329-3p hsa-miR-335-5p hsa-miR-338-5p hsa-miR-340-5p hsa-miR-346 hsa-miR-3605-5p hsa-miR-3606-5p hsa-miR-3609 hsa-miR-3612 hsa-miR-3617-3p hsa-miR-362-3p hsa-miR-3622b-5p hsa-miR-3648 hsa-miR-3664-3p hsa-miR-3679-5p hsa-miR-3680-3p hsa-miR-3689a-3p hsa-miR-3689a-5p hsa-miR-3689b-3p hsa-miR-3689b-5p hsa-miR-3689c hsa-miR-3689e hsa-miR-3689f hsa-miR-3692-3p hsa-miR-372-3p
hsa-miR-373-3p hsa-miR-374b-5p hsa-miR-377-5p hsa-miR-383-3p hsa-miR-383-5p hsa-miR-3924 hsa-miR-3929 hsa-miR-3936 hsa-miR-3940-3p hsa-miR-3941 hsa-miR-3945 hsa-miR-3973 hsa-miR-423-3p hsa-miR-424-5p hsa-miR-425-5p hsa-miR-4253 hsa-miR-4257 hsa-miR-4258 hsa-miR-4284 hsa-miR-4310 hsa-miR-4318 hsa-miR-4433a-3p hsa-miR-4434 hsa-miR-4438 hsa-miR-4446-5p
hsa-miR-4460 hsa-miR-4477a hsa-miR-4478 hsa-miR-4487 hsa-miR-4493 hsa-miR-4505 hsa-miR-4510 hsa-miR-4516 hsa-miR-4518 hsa-miR-452-5p hsa-miR-4531 hsa-miR-454-3p hsa-miR-455-3p hsa-miR-4640-5p hsa-miR-4645-5p hsa-miR-4653-3p hsa-miR-4667-3p hsa-miR-4668-5p hsa-miR-4673 hsa-miR-4676-3p hsa-miR-4691-5p hsa-miR-4694-3p hsa-miR-4695-5p hsa-miR-4707-3p hsa-miR-4708-5p
hsa-miR-4715-3p hsa-miR-4722-3p hsa-miR-4724-3p hsa-miR-4726-5p hsa-miR-4727-3p hsa-miR-4728-5p hsa-miR-4729 hsa-miR-4734 hsa-miR-4738-3p hsa-miR-4747-3p hsa-miR-4755-3p hsa-miR-4755-5p hsa-miR-4768-3p hsa-miR-4769-3p hsa-miR-4775 hsa-miR-4777-5p hsa-miR-4783-5p hsa-miR-4789-3p hsa-miR-4793-3p hsa-miR-4796-3p hsa-miR-485-5p hsa-miR-486-3p hsa-miR-488-3p hsa-miR-488-5p hsa-miR-495-3p
hsa-miR-497-5p hsa-miR-5006-3p hsa-miR-500a-5p hsa-miR-508-5p hsa-miR-5089-3p hsa-miR-510-3p hsa-miR-512-3p hsa-miR-513a-5p hsa-miR-5189-5p hsa-miR-518d-5p hsa-miR-518e-5p hsa-miR-518f-5p hsa-miR-5193 hsa-miR-5197-3p hsa-miR-519a-5p hsa-miR-519b-5p hsa-miR-519c-5p hsa-miR-519d-3p hsa-miR-520a-3p hsa-miR-520a-5p hsa-miR-520b-3p hsa-miR-520c-3p hsa-miR-520c-5p hsa-miR-520d-3p hsa-miR-520e-3p
hsa-miR-520g-3p hsa-miR-520h hsa-miR-522-5p hsa-miR-523-5p hsa-miR-525-5p hsa-miR-526a-5p hsa-miR-526b-3p hsa-miR-532-3p hsa-miR-545-5p hsa-miR-548a-5p hsa-miR-548ab hsa-miR-548ad-5p hsa-miR-548ae-5p hsa-miR-548ah-5p hsa-miR-548ak hsa-miR-548am-5p hsa-miR-548ao-5p hsa-miR-548ap-5p hsa-miR-548aq-5p hsa-miR-548ar-5p hsa-miR-548as-5p hsa-miR-548au-5p hsa-miR-548ax hsa-miR-548ay-5p hsa-miR-548b-5p
hsa-miR-548bb-5p hsa-miR-548c-5p hsa-miR-548d-5p hsa-miR-548h-5p hsa-miR-548i hsa-miR-548j-5p hsa-miR-548o-5p hsa-miR-548p hsa-miR-548w hsa-miR-548y hsa-miR-5572 hsa-miR-558 hsa-miR-5580-3p hsa-miR-5584-5p hsa-miR-5585-3p hsa-miR-5585-5p hsa-miR-5588-3p hsa-miR-559 hsa-miR-5590-3p hsa-miR-562 hsa-miR-568 hsa-miR-5680 hsa-miR-5688 hsa-miR-5690 hsa-miR-5692a
hsa-miR-5696 hsa-miR-5703 hsa-miR-574-3p hsa-miR-5787 hsa-miR-590-3p hsa-miR-595 hsa-miR-596 hsa-miR-603 hsa-miR-6086 hsa-miR-612 hsa-miR-6127 hsa-miR-6129 hsa-miR-6130 hsa-miR-6133 hsa-miR-615-3p hsa-miR-616-3p hsa-miR-625-3p hsa-miR-642a-5p hsa-miR-6499-3p hsa-miR-650 hsa-miR-6500-3p hsa-miR-6507-3p hsa-miR-6508-3p hsa-miR-6508-5p hsa-miR-6511a-5p
hsa-miR-6511b-5p hsa-miR-6512-3p hsa-miR-6514-3p hsa-miR-6516-5p hsa-miR-658 hsa-miR-660-3p hsa-miR-665 hsa-miR-670-5p hsa-miR-6718-5p hsa-miR-6720-5p hsa-miR-6727-3p hsa-miR-6733-5p hsa-miR-6734-5p hsa-miR-6737-5p hsa-miR-6739-5p hsa-miR-6743-3p hsa-miR-6747-3p hsa-miR-6749-3p hsa-miR-6749-5p hsa-miR-6752-3p hsa-miR-6760-3p hsa-miR-6778-3p hsa-miR-6779-5p hsa-miR-6780a-5p hsa-miR-6782-3p
hsa-miR-6783-5p hsa-miR-6785-5p hsa-miR-6788-5p hsa-miR-6792-3p hsa-miR-6795-3p hsa-miR-6799-5p hsa-miR-6800-5p hsa-miR-6807-5p hsa-miR-6811-3p hsa-miR-6811-5p hsa-miR-6812-5p hsa-miR-6817-5p hsa-miR-6819-5p hsa-miR-6831-3p hsa-miR-6834-5p hsa-miR-6838-3p hsa-miR-6838-5p hsa-miR-6840-3p hsa-miR-6847-3p hsa-miR-6849-3p hsa-miR-6855-5p hsa-miR-6860 hsa-miR-6862-5p hsa-miR-6875-5p hsa-miR-6883-5p
hsa-miR-6884-5p hsa-miR-7106-5p hsa-miR-7151-3p hsa-miR-7157-5p hsa-miR-7160-5p hsa-miR-766-3p hsa-miR-7702 hsa-miR-7703 hsa-miR-7844-5p hsa-miR-7977 hsa-miR-8062 hsa-miR-8067 hsa-miR-8076 hsa-miR-8079 hsa-miR-8084 hsa-miR-8485 hsa-miR-877-3p hsa-miR-877-5p hsa-miR-887-5p hsa-miR-890 hsa-miR-892c-3p hsa-miR-921 hsa-miR-92a-1-5p hsa-miR-92a-3p hsa-miR-93-5p
hsa-miR-95-5p hsa-miR-96-5p hsa-miR-98-5p hsa-miR-99a-5p
